Transcription factor: TPRX1 (tetrapeptide repeat homeobox 1)
Species: Homo sapiens
Database: ChEA3 tissue library, osteoblast
Content: genes co-expressed with the factor in samples of this tissue

Co-expressed genes (300):
LGALS12 FAM27D1 U82695.5 SCNN1A POTEB ABCG8 RP11-159H20.3 TNRC18P3 MAP1LC3C CFHR1 RPL7AP58 RP3-431A14.4 SCN7A RGS8 RP11-241I20.4 C11orf86 TMCO5B GABRR1 CICP8 HOXB13 CRP ZEB1 CTB-95D12.1 OCA2 AC105342.1
CLEC4G RP11-18M17.1 ABCB11 FSTL4 SHISA9 OR7E87P CLDN25 ESPNP ART1 SPOCK2 CYP4F23P NFAM1 TRPV3 RP11-798K23.3 RPL7L1P7 CCDC27 PDE10A LHFPL4 SLC26A8 GRAMD2A NLRP8 SCUBE2 KLHL14 SYNGR4 SLA2
OR4A14P AL356289.1 SLC25A47 CRTAP AC009060.1 AC010287.1 RP13-198D9.4 NCR3 COL20A1 FRMD1 TBC1D8B NOL8P1 CPM RP11-249C24.12 GRHL1 AMHR2 LRRTM4 CES3 ABCC12 PPP1R10P1 OSTCP4 ZIK1P1 MS4A4E HOXB1 PWWP2AP1
AGXT OR2T3 SLC4A1APP2 TAS1R2 HRG AC079325.5 AP006294.2 C10orf120 CTD-3187F8.12 CYB5AP4 GLT6D1 KRTAP19-4 NMNAT1P2 NMS OPN1MW3 OR4K6P OR56A3 OR7A10 PRSS38 RARRES2P3 RP11-112L18.1 RP11-447E20.1 RP11-53M11.5 RP11-548K12.9 SLC2AXP1
SPINT3 PPP1R26P4 SALL1P1 CD163 RPH3A AMDHD1 DNAH17 BSNDP4 IGLV4-3 FUT6 FBN3 LAMB4 GDA ZNF831 TPSB2 UBTFL8 AC008565.1 OR2AT1P UNC93A AC068042.1 FAM166AP5 IFNWP15 IGHV3-73 KLF3P2 KRTAP10-10
NANOGP2 NDUFB9P3 OR10H1 OR4L1 OR8A2P RP11-453O22.1 RP11-521P1.1 RP4-614C10.5 ZFYVE9P1 SLC22A20P TATDN2P1 VCX3A IRGM RP4-576H24.2 CSH2 MEP1A OR2Y1 RP11-536C10.14 CKBP1 OR4N1P PRAMEF11 RETNLB TTC6 USP17L24 USP17L25
USP17L26 CHST9 ADRA1A CYP8B1 CYP2B6 CYP17A1 TRIM40 CLEC4M RD3 RP11-8P13.1 IL1R2 PPP1R1C GOLGA6L1 POTEI DMBT1L1 ZNF80 KRTAP19-2 RP11-185O21.1 RP11-96J19.4 RP11-983G14.5 SSX8P FFAR3 DSC2 RP11-223J15.2 LRRC37A9P
KIR2DL4 RP11-192H23.4 GSX1 RSPH10B RP11-1348G14.7 PGA3 AC005033.6 OR6K6 IL9RP2 KRTAP10-1 OR51G1 CTB-52I2.3 GPR37L1 AHCYP5 PSPN OTOP1 PRR30 RP11-368M16.10 ACTRT1 DYDC1 XKR7 CDK5P1 SLC6A19 LA16C-60G3.7 OR7E41P
OR8B2 RP11-560A7.1 RP11-822E23.5 PRR23B PTPRZ1 SKIDA1 CST9L UCN3 PRR20C TCAM1P CFC1 SGSM1 OR10H2 PRR20A PRR20B PRR20D PRR20E SALL4P2 GOLGA6L6 RP11-321E2.2 ROCK1P1 CNN2P3 KRTAP12-1 IGLL5 MUC16
TGM6 NR1H4 RP11-342M1.7 KIR2DL3 CH17-53B9.4 CTD-2557P19.4 C15orf61 OR7G3 FOXN4 HHLA2 CD3D PCDHA4 ABCC6 RP4-809F18.1 RP11-529J17.3 NIFKP8 RP11-22N12.2 TINCR AC079355.1 IL10 RP11-692E14.1 LILRA4 OR7E25P VN2R3P OR2Z1
ZNF366 NOS2P3 OTOP3 BP-2168N6.1 POU6F2 RP11-69A21.2 AC026150.6 CAPN11 CLEC3A LOXHD1 MTND4P8 APOC4-APOC2 RILPL2 PGBP KRT18P67 CTB-88F18.2 SIGLEC20P NLRP12 MUC22 GPR142 IGHE IL2RA MAP4K1 ABC7-481722F1.1 AC004006.2
AC005626.3 AC007568.1 AC011233.2 AC068831.12 AC073143.1 AC079776.6 AC093698.4 AC104843.4 AC105443.2 AC113618.2 AC130464.1 AC134915.1 AC144838.3 AF003529.2 AF146191.8 AF238378.7 AFM AGGF1P7 AL133247.3 AL591704.9 AP000350.7 AP000648.6 APOBEC1 ARL2BPP7 ACNATP
